monocarboxylic acid transport (GO:0015718)
Drosophila melanogaster, FlyEnrichr library GO Biological Process 2018

Set type: genes annotated to a Gene Ontology biological process

Genes (16):
CG14196, CG8028, CG8034, CG8051, CG8389, Fatp2, Gat, hrm, Indy, Indy-2, Nrx-1, out, Prestin, Sln, Synj, VGAT
